GO term: RNA sequestering activity
Species: Gallus gallus
Database: Gene Ontology annotations
Description: Binding to a specific RNA molecule to prevent it from interacting with other partners or to inhibit its localization to the area of the cell or complex where it is active.
Identifier: GO:0140610
Parent terms: is a molecular sequestering activity
Aspect: molecular function
Evidence codes: IEA electronic annotation

Genes annotated directly (2):
- ADARB2 (adenosine deaminase, RNA specific B2 (inactive)): enables, IEA
- STAT3 (signal transducer and activator of transcription 3): enables, IEA
